microRNA set: GO0001944 vasculature development
Species: Homo sapiens
Database: miEAA, miRWalk GO mature

microRNAs (47):
- hsa-miR-197-3p
- hsa-miR-17-5p
- hsa-miR-155-5p
- hsa-miR-769-3p
- hsa-let-7e-5p
- hsa-miR-218-5p
- hsa-miR-215-5p
- hsa-miR-130b-3p
- hsa-miR-320a-3p
- hsa-miR-374b-5p
- hsa-miR-335-5p
- hsa-miR-93-5p
- hsa-mir-31
- hsa-miR-569
- hsa-miR-296-3p
- hsa-miR-204-5p
- hsa-miR-15b-5p
- hsa-miR-101-3p
- hsa-miR-181a-5p
- hsa-miR-29a-3p
- hsa-miR-21-5p
- hsa-miR-9-5p
- hsa-miR-940
- hsa-miR-26b-5p
- hsa-miR-98-5p
- hsa-miR-145-5p
- hsa-miR-192-5p
- hsa-let-7c-5p
- hsa-miR-25-3p
- hsa-miR-128-3p
- hsa-miR-223-3p
- hsa-miR-331-3p
- hsa-miR-31-5p
- hsa-miR-122-5p
- hsa-miR-18a-5p
- hsa-miR-744-5p
- hsa-miR-375-3p
- hsa-miR-590-3p
- hsa-miR-103a-3p
- hsa-miR-16-5p
- hsa-miR-107
- hsa-miR-19b-3p
- hsa-miR-34a-5p
- hsa-miR-27a-3p
- hsa-miR-148b-3p
- hsa-miR-424-5p
- hsa-miR-30b-5p
